Organism: Homo sapiens
Source: Harmonizome dataset Pathway Commons Protein-Protein Interactions
Set type: interacting protein
Association: protein-protein associations from low-throughput or high-throughput protein-protein interaction data
Measurement: association by data aggregation

Genes (896):
BCLAF1 PHF21A EXOC4 SF3B4 GTF3C4 SRSF7 RBM15 KIF2C ESYT2 STUB1 HNRNPH1 PPP6R3 H2AC6 HDAC2 MGME1 CBFA2T3 SMC4 IQGAP1 TUBA3E NUDC COXFA4 VASP RBMX CYB5R3 ARHGEF1
DNAJA2 TSG101 TUBA1C RBBP5 SLC25A33 SUPV3L1 SMC3 YBX3 EPPK1 HIP1R ABCF1 ORC3 RANBP2 XPO1 PABPC1 IPO9 MVP RCN2 CAD IMPDH2 CPSF2 GCN1 DSP GULP1 ALG1
DDB1 PCF11 PSMD12 IARS1 NIPBL TP53 RUVBL2 RPL36 HNRNPA2B1 NRF1 PPP6C METTL13 TOX4 TRIM33 TRIP13 H3-4 H2AC25 BAZ2A ADRM1 WDR33 HNRNPF IKZF1 TUBA1B SEH1L HBS1L
SMARCB1 RCOR3 CTBP1 HSPA8 NCAPD2 PPP2R1A TWF1 ABCF3 G3BP2 YEATS4 POLR1C XPO6 SNRNP70 RCOR2 PSMC1 H2BC17 SNRNP40 H2AC1 MICOS13 TRUB1 CPNE3 PNN NSF UNC45A IKZF2
INTS3 SEC31B MAT2A NACC1 ORC2 PWWP2A CKAP5 GANAB H2AC21 MAD2L1 EMD APBB1IP PFKM COPG2 TRMT61A INTS1 RAB7A ATP2A2 DDX6 UBE2Q1 SLC7A5 DYNC1H1 ARID4A CCT7 ILK
CCT8 TRAP1 UBL4A RPL23 TIMM50 TRIM27 KPNA4 SF3B3 LZTR1 SRSF2 MSH2 NOLC1 INTS13 HSD17B12 UPF1 RAE1 NCOR2 CPSF3 CDK3 HSPA12A NR2C1 TMPO SMARCA2 SNRPB2 IGBP1
EIF2S2 EEFSEC CDK2AP1 SLC25A4 ANLN COPB2 RPL22 SHROOM3 SSR1 SSR4 ZNF512B ASPH RPL21 SHOC2 RIOK1 EHMT1 TUBA4A DEPDC7 HDIP1 ETV6 RPS25 PSMC4 HNRNPA3 H2AC14 SRP54
CEPT1 RAD21 TMED10 AGK ING1 ESD TECR RUNX1T1 POLR2H EFTUD2 SRSF5 INTS12 HIRA HNRNPA1 DIAPH3 PFDN6 EWSR1 SF3B1 TAF6 HACD3 BSG MTA1 SLC1A5 RPS19 HDLBP
KDELR2 H2BC26 PFDN5 HSPA5 EIF3E PWP1 MIER1 BZW2 SRSF3 RAD50 DNAJB1 RPL7A CD8A H2AC19 ATF7 H2BC9 TRAFD1 POU5F1 CCT2 PI4KA EIF2S3 RTCB DPM1 DARS1 TUBGCP3
AP3B1 CDC16 PRPF8 NIBAN2 SDF4 U2SURP CPSF1 DPF2 KPNB1 GLUD1 NUP93 ZNF326 CAPZA1 RFC2 PARK7 OSGEP PSMD13 LYL1 SAP30L SEC61B LRRC40 GTF3C3 NR2F2 SPTAN1 MTA3
MTA2 SLC25A3 TAL1 TUBB1 SRP68 THRAP3 ENAH ACTR1A BABAM1 WDR18 DNM1L SAP130 SNW1 BAG2 RHBDD2 SRPRB RPL4 SEC61A1 RPS14 EXOC1 ACTL6A SMARCAD1 DDOST YY1 XRCC6
ZNF516 H2BC7 FHOD1 MYC PELP1 ILF3 NBN TARS2 AURKA SAP30 CCT4 KPNA6 THOC2 FEN1 DIAPH1 EXOSC6 SMCHD1 ELAVL1 PIK3R4 SMC1A EXOC3 SUPT16H MRE11 MECOM GEMIN4
GTF3C1 RFC5 HSPD1 ATR CHERP RPN1 SDF2L1 HTATSF1 PHB1 AHNAK NELFCD ATM PFDN2 H2BC14 SLC16A1 DDX17 ARF5 HSP90AB1 ATP5F1A GTF2I HNRNPU EIF3A NUF2 SRRM1 POGZ
TCF4 DNMT1 SND1 RFC4 TRERF1 TMEM33 SDHA U2AF1 AP1G1 TAF12 TUBB4A FOXK2 RCOR1 PHB2 DDX21 H2BC18 SMARCA5 HELLS DNAJA1 RPLP1 VBP1 EIF2S1 DNAJC13 RBM4 SF3A3
BCL7C NCOR1 PHF12 SRSF1 EIF5B RING1 RPL3 PSMC5 KTI12 TBP EPS8L2 RPL24 H2BC12 RPL12 NDC80 CEP250 MAP2K7 EIF4G2 EIF3H BBX EXOC7 SLC25A11 FOXK1 ARF4 HYOU1
ROCK2 HNRNPD AFG2B LETM1 KIF21A SNRPD3 SRSF11 SMC2 GATAD1 EXOC2 TUBA1A PABPN1 KLF4 FERMT1 PKP3 CSNK2B RPLP0 BAZ1A ANXA7 UBA5 MSH6 SMAD4 SFPQ RPS18 S100A11
ARFGEF2 GATAD2A FAF2 SPTLC1 ACTB BCL11B SSBP2 PSMD3 GATAD2B TUBG1 USP39 CDC73 ERP44 STAT3 ZNF609 PPP2R1B RARA CUL1 NFIC EHD4 SPEN RNF2 XPOT ADNP RPL7
TUBB2B CAND1 LUC7L2 HNRNPAB CCT5 CDK12 MIDEAS POLE HSP90B1 H2BC3 BRMS1L PUM2 MAP2K2 DHX9 ACADM THOC1 ARAP1 DCTN1 LDB1 EIF4A1 COPS6 SPTBN1 RPL23A BRD8 ELOC
IMMT KPNA3 MDN1 NUP153 SIN3B NCBP1 BCL11A ECPAS H4C6 MBD3L2 POLDIP2 TUBB4B BTAF1 KIF4A TRIM28 H3C15 KIF27 HDAC1 RREB1 H2BC11 HAX1 ATXN10 DOCK2 MAP2K3 CCDC85C
LDLRAP1 NARS1 DDX46 PRPF6 RAB1B TCP1 CBX8 SNUPN EHD1 KPNA1 SF3B2 CFL1 CHD4 PDLIM7 SUGT1 AP1B1 MMS19 HNRNPA0 HLTF TIMM23 DDX5 PCNT MARS1 LRWD1 SLC25A6
RPL18 KIF11 CSK CHEK1 CDC23 SCYL2 ZGPAT PARVB MATR3 MAGED1 VIM PBRM1 VDAC1 HSPH1 NUP155 MLKL H2BC1 SLC39A7 SLC25A13 SLC2A1 SEPTIN9 CDK2AP2 DDX19A NR2F6 GSE1
SMARCD1 DYNC1LI2 MIER3 LARS1 STAT1 SYNCRIP ZNF521 BAZ1B JUN RBM39 ANAPC1 RFC3 ATP5F1C EXOSC10 CSE1L UBE2S SLC25A1 SMARCC2 TAOK1 PARP4 DOCK1 PLRG1 SINHCAF DHX8 TET1
H2BC21 CDC42EP1 ATP5MK CBX3 AFG2A SMN2 CTTN SCO2 LYPLAL1 EHMT2 PSMC2 KDM5B ZMYM2 IRS4 SQSTM1 RPL13 PSMD1 ACTR2 DDX41 RPS7 RUVBL1 MTHFD2 HMG20B SYMPK SOX2
RPL19 PFKP SLC3A2 OLA1 SLC1A2 GSPT1 SSBP4 RPL29 SMARCA4 GSDME HSPB1 UBE2M CHD3 ZBTB2 ZNF638 BEND3 COPS5 KHDRBS1 ETF1 MIER2 SKIL ARHGEF2 H2AC4 SRRM2 TIMMDC1
USP48 H2AC7 CDKN2AIP SLC25A19 HNRNPC RBM45 PRPF19 TUBB WDR6 H2BC15 CTNNA1 DDX23 NUP205 RPS3 RAD18 PUF60 DDX42 HIC1 APPL1 DHX15 BCL6 ILF2 CSTF3 PRKDC SUDS3
EIF4A3 SMARCE1 RPL31 WDR5 TUFM RPS27 TTK EIF3G ATRX VPS33B PDCD6IP DDX39B DDX3X DNM2 EBNA1BP2 RBM14 PSMD11 HSPA4 GTF3C5 RARS1 TXNDC5 PTBP1 BRIX1 NCAPG RPL5
ING2 COPB1 CDIPT LRRC47 GTF3C6 DIDO1 CDC5L PARVA SRP72 LIMS1 TCF12 RERE STIP1 OXSR1 CCNT1 BLM RPN2 PPP2R5E IK CHD2 NR2C2 DRG1 GCDH NCAPH EEF1A1
DNAJA4 TLN1 PRKAG1 SSRP1 SART1 HADHA PLK1 TAB2 DNTTIP1 SETX MORF4L1 ARCN1 SRSF6 TUBB3 RACGAP1 CSNK2A1 GNA14 PPP1CA NUP37 HNRNPK CCT3 NUCLEOLIN PCBP2 EMSY LMNA
DNAJB11 SSBP3 ACIN1 PPP2CA CLPP MYO15B FASN PHGDH XRN2 ARID1A CCT6A NDUFA8 UBE2N CHD1L H2AC12 KDM5A SMAD2 DDX19B TRIP12 TAF1A MLF2 BCAS2 TBL1XR1 VRK1 FAR1
BRCA2 U2AF2 FUBP1 EPRS1 SEC23B PAK4 PAK1 AKAP8L HSPA4L BUB1 BRMS1 LAGE3 ATP1A1 MED4 RALY TOMM22 CPSF7 FANCI CDC27 ATP5PO PRPF40A TUBGCP2 NONO HNRNPR TNRC18
DCTN2 IFIH1 HSP90AA1 MORF4L2 IPO5 RPS6KB2 INO80 HIGD1A RBM17 PURA RBBP4 CBFA2T2 POLD1 FIP1L1 COPS3 GTPBP4 HSPBP1 CDK9 GTF3C2 API5 AURKB MBD2 SLC25A22 SLC25A10 PSMC3
SLC25A12 MAD1L1 PSMD2 PLEC ZMYM3 UBTF PAXIP1 ZNF827 CDYL AQR RB1 CBX1 DMAP1 UPF2 FKBP8 ATP5MF SF3A1 FYTTD1 PELO FUS MYH9 YAF2 CNOT1 PICALM RPL8
RBBP7 ZBTB16 SRP19 WAPL RBM10 PSMC6 SIN3A USP7 ZNF217 DDX39A TAF1D NELFB TARDBP ZNF592 SEC22B CHD8 YTHDC2 CHD7 MAIP1 TIAL1 H2AC20 CPSF4 SMARCC1 IPO7 RIF1
OSBPL8 ARID4B SNRPF DDX1 TAF1C KPNA2 EXOC5 CLP1 CANX KDM1A HEATR1 TOMM70 CAPG HNRNPM EIF3L CDK1 COPG1 STAG1 CLN6 COPA BUB3 ZNF687 RANGAP1 BZW1 ADH5
H2BC13 VCP PGRMC1 SLC25A21 H3C2 KIFBP POLR2A EIF3I IDH2 CLPX KMT2D STT3A ACOT8 RSF1 NSUN5 ARID5B BUB1B POLR2E TDP1 RPS6KA4 RPL6 RUNX1 STAT2 ZMYND8 MBD3L1
TAF1B H2BC5 HMG20A PKN2 MLH1 UBC H2AC13 MAGED2 HUWE1 XPO5 SEPTIN7 WIZ EIF3B PPP2R5C SNRNP200 UCHL5 CCNB1 SSR3 TUBB6 TIMM13 TAF9

Set: MBD3
methyl-CpG binding domain protein 3. DNA methylation is the major modification of eukaryotic genomes and plays an essential role in mammalian development. This gene belongs to a family of nuclear proteins which are characterized by the presence of a methyl-CpG binding domain (MBD). The encoded protein is a subunit of the NuRD, a multisubunit complex containing nucleosome remodeling and histone deacetylase activities. Unlike the other family members, the encoded protein is not capable of binding to methylated DNA. The protein mediates the association of metastasis-associated protein 2 with the core histone deacetylase complex. Alternative splicing results in multiple transcript variants of this gene. [provided by RefSeq, Jul 2013] (NCBI Entrez Gene Database, 53615)
Link: http://www.ncbi.nlm.nih.gov/gene/53615
